Newcastle disease virus strain Italien/45: curated Gene Ontology annotations
Source: UniProt-GOA
Evidence codes: ISS sequence or structural similarity

exo-alpha-sialidase activity (molecular function, GO:0004308)
- HN (Hemagglutinin-neuraminidase): enables, ISS

host cell plasma membrane (cellular component, GO:0020002)
- HN: located in, ISS

virion membrane (cellular component, GO:0055036)
- HN: located in, ISS
